cell-cell signaling
Xenopus laevis, Gene Ontology annotations

Any process that mediates the transfer of information from one cell to another. This process includes signal transduction in the receiving cell and, where applicable, release of a ligand and any processes that actively facilitate its transport and presentation to the receiving cell. Examples include signaling via soluble ligands, via cell adhesion molecules and via gap junctions.

Identifier: GO:0007267
Synonyms: cell-cell signalling
Parent terms: is a cell communication; is a signaling
Child terms with annotated genes: gamma-aminobutyric acid signaling pathway (5); cerebellar Purkinje cell-granule cell precursor cell signaling (1); signal release (19); synaptic signaling (53)
Aspect: biological process
Evidence codes: IEA electronic annotation; ISA sequence alignment; ISS sequence or structural similarity

Genes annotated directly (2):
- fgf9.S (fibroblast growth factor 9 S homeolog): acts upstream of or within, ISA PMID:16219985
- lhx1.L (LIM homeobox 1 L homeolog): acts upstream of or within, ISS

Genes annotated directly: acts upstream of or within, IEA (11):
- efnb3.S (ephrin B3 S homeolog)
- dhh.L (desert hedgehog L homeolog)
- sh2d1a.L (SH2 domain containing 1A L homeolog)
- shh.L (sonic hedgehog L homeolog)
- ihh.L (indian hedgehog L homeolog)
- dhh.S (desert hedgehog S homeolog)
- efnb3.L (ephrin B3 L homeolog)
- gja1.S (gap junction protein alpha 1 S homeolog)
- shh.S (sonic hedgehog S homeolog)
- gja1.L (gap junction protein alpha 1 L homeolog)
- ihh.S (indian hedgehog S homeolog)

Further genes annotated to more specific terms (65):
doc2b.L, gabrb3.S, rapsn.S, chrm3.L, syn3.L, dlg3.L, elfn2.S, cep89.L, doc2a.L, htr7.L, elfn1.S, vip.L, sv2a.L, pnoc.L, chrm1.S, sv2b.L, htr7l.L, cadps2.S, gabrb2.L, gna11.L, hnf1a.S, hnf1b.L, sv2a.S, dlg1.S, gabrb1.L,
cadps.S, gabbr1.L, hnf1b.S, chrm5.S, sv2b.S, dlg1.L, syn2.S, pmch.S, sv2c.L, dlg4.S, slc44a4.L, fzd4.S, rapsn.L, cadps2.L, pnoc.S, vamp2.L, gabra2.L, lin7b.L, gabbr1.S, gnaq.L, lin7c.2.L, htr1d.S, hnf1a.L, sv2c.S, gabrg2.L,
chrm5.L, gnaq.S, htr7l.S, lin7c.L, htr1b.L, gabra2.S, elfn1.L, syn1.S, htr1b.S, cadps.L, elfn2.L, unc13c.L, doc2a.S, syn2.L, chrm1.L
